protein tyrosine phosphatase activator activity
Sus scrofa, Gene Ontology annotations

Binds to and increases the activity of a phosphotyrosine phosphatase, an enzyme which catalyzes of the removal of a phosphate group from a tyrosyl phenolic group of a protein.

Identifier: GO:0008160
Parent terms: is a protein phosphatase activator activity
Aspect: molecular function
Evidence codes: IBA biological aspect of ancestor; IEA electronic annotation; ISS sequence or structural similarity

Genes annotated directly (4):
- IGFBP3 (insulin like growth factor binding protein 3): enables, IEA; ISS
- PTPA (protein phosphatase 2 phosphatase activator): enables, IBA
- SLC39A10 (solute carrier family 39 member 10): enables, IEA
- VCAN (versican): enables, IEA
